Organism: Homo sapiens
Source: Human Reference Atlas ASCT+B tables
Organ: peripheral nervous system
References: Chen (2023) https://doi.org/10.1016/j.jcmgh.2023.06.010; https://doi.org/10.1016/j.jcmgh.2023.06.010; Brehmer (2021) http://dx.doi.org/10.1007/s00418-021-02002-y; http://dx.doi.org/10.1007/s00418-021-02002-y; Schuy (2011) http://dx.doi.org/10.1159/000320542

Protein markers (1):
- NOS1 (nitric oxide synthase 1)

Cell type: myenteric ganglion nNOS neuron, peripheral nervous system
Located in: Myenteric ganglion of small intestine
